miR-874-3p
Mus musculus, TargetScan Mouse

Method: predicted from conserved seed matches in 3' UTRs; 8mer sites are usually the strongest, then 7mer-m8 and 7mer-A1

Predicted targets whose best site is 7mer-1a (22):
- Usp31 (ubiquitin specific peptidase 31)
- Gid4 (GID complex subunit 4, VID24 homolog)
- Nme2 (NME/NM23 nucleoside diphosphate kinase 2)
- Tomm20 (translocase of outer mitochondrial membrane 20)
- Hnrnpa3 (heterogeneous nuclear ribonucleoprotein A3)
- Sumo2 (small ubiquitin-like modifier 2)
- Ggcx (gamma-glutamyl carboxylase)
- Phf21a (PHD finger protein 21A)
- Cacna1d (calcium channel, voltage-dependent, L type, alpha 1D subunit)
- Slc11a1 (solute carrier family 11 (proton-coupled divalent metal ion transporters), member 1)
- Nme1-nme2 (Nme1-Nme2 readthrough)
- Sod1 (superoxide dismutase 1, soluble)
- Opcml (opioid binding protein/cell adhesion molecule-like)
- Yy1 (YY1 transcription factor)
- Rap2b (RAP2B, member of RAS oncogene family)
- Oprd1 (opioid receptor, delta 1)
- Ankrd50 (ankyrin repeat domain 50)
- Liph (lipase H)
- Rbfox3 (RNA binding protein, fox-1 homolog (C. elegans) 3)
- B4galt4 (UDP-Gal:betaGlcNAc beta 1,4-galactosyltransferase, polypeptide 4)
- Ilrun (inflammation and lipid regulator with UBA-like and NBR1-like domains)
- Trmt2a (TRM2 tRNA methyltransferase 2A)

Predicted targets whose best site is 7mer-m8 (144):
Abi3, Acvr2a, Afap1l2, Aptx, Arhgef17, Arl4c, Armc1, Atg16l1, Atxn1, Baalc, Bmp1, Cbx7, Ccdc184, Ccdc24, Ccdc92b, Cdca7l, Chmp7, Cpeb4, Cplx2, Cplx3, Csnk2a1, Cyfip2, D630044L22Rik, Dclre1b, Dctn1,
Dcun1d3, Dlgap1, Dlst, Dnajc18, Dock3, Dscaml1, Dtnb, Dyrk2, Entpd1, Ephb2, Esr1, Extl3, Fam53c, Fchsd2, Fhip2a, Fmr1, Foxp3, Fstl4, Fzd5, Gdf11, Gng2, Gpc6, Gpr152, Gprasp3, Gsk3b,
Gtpbp2, Gusb, Hapln1, Homer2, Hspb7, Igfbpl1, Ikzf4, Kcnh3, Kcnj10, Kcnj9, Kdf1, Khdrbs1, Klhl29, Krtcap2, Ldb1, Leng1, Lmtk2, Lmx1a, Lrp3, Lsm12, Lsm14b, Lst1, Luzp1, Marchf9, Mat2a,
Med12l, Megf8, Mtmr11, Nrxn2, Nup58, Orc4, Osbpl9, Pacrgl, Pak3, Pcdh1, Pcx, Pip4p1, Plekhb2, Ppp1r1b, Ppp4r3a, Ppp6r2, Prdm1, Psd, Ptgfrn, Rab11fip5, Rad51d, Rad54l2, Rgp1, Rlim, Rnf121,
Rnf208, Rnf44, Runx1t1, S1pr2, Sack1g, Satb2, Scarf2, Setd7, Slc10a4, Slc12a6, Slc25a11, Slc38a4, Slc39a5, Slco2a1, Slitrk5, Snx27, Sox12, Spocd1, Stoml1, Strbp, Tacc1, Taf10, Tmem127, Tmem151a, Tnfsf15,
Traf4, Trim32, Trim62, Trp53inp2, Tspan11, Ttbk1, Umad1, Uqcc1, Usp12, Usp46, Xpo7, Zbtb37, Zbtb7a, Zcchc14, Zfp282, Zfp384, Zfp618, Zkscan2, Znrf1

Predicted targets whose best site is 8mer (99):
- Usp8 (ubiquitin specific peptidase 8)
- Hif1an (hypoxia-inducible factor 1, alpha subunit inhibitor)
- Ddx6 (DEAD-box helicase 6)
- Aqp2 (aquaporin 2)
- Ap2b1 (adaptor-related protein complex 2, beta 1 subunit)
- Rgs4 (regulator of G-protein signaling 4)
- Gdpd5 (glycerophosphodiester phosphodiesterase domain containing 5)
- Ppp1ca (protein phosphatase 1 catalytic subunit alpha)
- Trim25 (tripartite motif-containing 25)
- Ppp2r5b (protein phosphatase 2, regulatory subunit B', beta)
- Ppp5c (protein phosphatase 5, catalytic subunit)
- Stat3 (signal transducer and activator of transcription 3)
- Hephl1 (hephaestin-like 1)
- Hes2 (hes family bHLH transcription factor 2)
- Aass (aminoadipate-semialdehyde synthase)
- Acaa1a (acetyl-Coenzyme A acyltransferase 1A)
- Parp14 (poly (ADP-ribose) polymerase family, member 14)
- Phlpp1 (PH domain and leucine rich repeat protein phosphatase 1)
- Ikbke (inhibitor of kappaB kinase epsilon)
- Cux1 (cut-like homeobox 1)
- Mblac2 (metallo-beta-lactamase domain containing 2)
- Nhs (NHS actin remodeling regulator)
- Camk1d (calcium/calmodulin-dependent protein kinase ID)
- Fbxo33 (F-box protein 33)
- Gm9887 (predicted gene 9887)
- Kcna2 (potassium voltage-gated channel, shaker-related subfamily, member 2)
- Sgsm2 (small G protein signaling modulator 2)
- Slc2a4 (solute carrier family 2 (facilitated glucose transporter), member 4)
- Nr2c2 (nuclear receptor subfamily 2, group C, member 2)
- Nhej1 (non-homologous end joining factor 1)
- Lpar1 (lysophosphatidic acid receptor 1)
- Lin9 (lin-9 DREAM MuvB core complex component)
- Kdm4a (lysine (K)-specific demethylase 4A)
- Ankrd52 (ankyrin repeat domain 52)
- Eif3j1 (eukaryotic translation initiation factor 3, subunit J1)
- Slc12a5 (solute carrier family 12, member 5)
- Sort1 (sortilin 1)
- Upf3b (UPF3 regulator of nonsense transcripts homolog B (yeast))
- Gucd1 (guanylyl cyclase domain containing 1)
- Usb1 (U6 snRNA biogenesis 1)
- Sh3d19 (SH3 domain protein D19)
- Unk (unkempt family zinc finger)
- Cdc23 (CDC23 cell division cycle 23)
- Gm10300 (predicted gene 10300)
- Pacsin1 (protein kinase C and casein kinase substrate in neurons 1)
- Myo1c (myosin IC)
- Rbp1 (retinol binding protein 1, cellular)
- Msrb3 (methionine sulfoxide reductase B3)
- Bcl7a (B cell CLL/lymphoma 7A)
- Vav3 (vav guanine nucleotide exchange factor 3)
- Gm9881 (predicted gene 9881)
- Cnpy3 (canopy FGF signaling regulator 3)
- Nrf1 (nuclear respiratory factor 1)
- Rbbp8nl (RBBP8 N-terminal like)
- Tfap2b (transcription factor AP-2 beta)
- Ace3 (angiotensin I converting enzyme 3)
- Mat1a (methionine adenosyltransferase 1A)
- Fam114a1 (family with sequence similarity 114, member A1)
- Artn (artemin)
- Ces3a (carboxylesterase 3A)
- Esrra (estrogen related receptor, alpha)
- Gm45753
- Sorcs1 (sortilin-related VPS10 domain containing receptor 1)
- Purb (purine rich element binding protein B)
- Dcp1b (decapping mRNA 1B)
- Nrcam (neuronal cell adhesion molecule)
- Cnksr2 (connector enhancer of kinase suppressor of Ras 2)
- Ptpn12 (protein tyrosine phosphatase, non-receptor type 12)
- C2cd4c (C2 calcium-dependent domain containing 4C)
- Pcdha10 (protocadherin alpha 10)
- Psd3 (pleckstrin and Sec7 domain containing 3)
- Tpd52l2 (tumor protein D52-like 2)
- Nova1 (NOVA alternative splicing regulator 1)
- Pcp4l1 (Purkinje cell protein 4-like 1)
- Zfp318 (zinc finger protein 318)
- Tspan15 (tetraspanin 15)
- Tlcd3a (TLC domain containing 3A)
- Celf6 (CUGBP, Elav-like family member 6)
- BC037034
- Strn (striatin, calmodulin binding protein)
- Cntnap2 (contactin associated protein-like 2)
- Timm22 (translocase of inner mitochondrial membrane 22)
- Cck (cholecystokinin)
- Epb41l1 (erythrocyte membrane protein band 4.1 like 1)
- Smg1 (SMG1 nonsense mediated mRNA decay associated PI3K related kinase)
- Pank1 (pantothenate kinase 1)
- Grip1 (glutamate receptor interacting protein 1)
- Bclaf3 (Bclaf1 and Thrap3 family member 3)
- Slc35f3 (solute carrier family 35, member F3)
- Tnik (TRAF2 and NCK interacting kinase)
- Gldc (glycine decarboxylase)
- Pou2f2 (POU domain, class 2, transcription factor 2)
- Htr2c (5-hydroxytryptamine (serotonin) receptor 2C)
- Rnf24 (ring finger protein 24)
- Slit1 (slit guidance ligand 1)
- Fam131c (family with sequence similarity 131, member C)
- Nupr1 (nuclear protein transcription regulator 1)
- Adam19 (ADAM metallopeptidase domain 19)
- Cacnb2 (calcium channel, voltage-dependent, beta 2 subunit)
